# GO0001102 rna polymerase ii activating transcription factor binding

Organism: Rattus norvegicus
Source: miEAA, miRWalk GO mature

microRNAs (8):
rno-miR-124-3p, rno-miR-190a-5p, rno-miR-23b-3p, rno-miR-30a-5p, rno-miR-30c-5p, rno-miR-31a-5p, rno-miR-338-3p, rno-miR-383-5p
